Structure: artery
Species: Danio rerio
Database: Alliance of Genome Resources curated wild-type expression
Description: Blood vessels that carry blood away from the heart.
Identifier: ZFA:0000005
Parent terms: is a blood vessel; part of blood vasculature
Child terms with annotated genes: caudal artery (18); dorsal aorta (285); carotid artery (14); ventral aorta (10); hypobranchial artery (5); segmental intercostal artery (3); caudal division of the internal carotid artery (10); primitive internal carotid artery (10); lateral dorsal aorta (24); cranial division of the internal carotid artery (3); primitive mesencephalic artery (1); basal communicating artery (10); posterior communicating artery (3); basilar artery (7); aortic arch (44); central artery (9); opercular artery (2); optic artery (7); hyaloid artery (2); nasal ciliary artery (2); inner optic circle (5); anterior mesenteric artery (3); internal carotid artery (11); metencephalic artery (4); pectoral artery (4); posterior mesenteric artery (1)
Aspect: zebrafish anatomy

Genes expressed here (145):
- arl4aa (ARF like GTPase 4Aa): (Segmentation:20-25 somites, RNA in situ); (Pharyngula:Prim-5, RNA in situ); 1 more
- dnajb11 (DnaJ heat shock protein family (Hsp40) member B11): (Pharyngula:Prim-15, RNA in situ); (Pharyngula:Prim-25, RNA in situ); 3 more
- elmo1 (engulfment and cell motility 1 (ced-12 homolog, C. elegans)): (Pharyngula:Prim-5, RNA in situ); (Segmentation:20-25 somites, RNA in situ); 1 more
- cdc42ep5 (CDC42 effector protein 5): (Pharyngula:Prim-5, RNA in situ); (Segmentation:20-25 somites, RNA in situ); 1 more
- calub (calumenin b): (Pharyngula:Prim-5, RNA in situ); (Segmentation:20-25 somites, RNA in situ); 1 more
- colec12 (collectin subfamily member 12): (Pharyngula:Prim-5, RNA in situ); (Segmentation:26+ somites, RNA in situ); 1 more
- cnp (2',3'-cyclic nucleotide 3' phosphodiesterase): (Pharyngula:Prim-5, RNA in situ); (Segmentation:26+ somites, RNA in situ); 1 more
- smc2 (structural maintenance of chromosomes 2): (Segmentation:26+ somites, RNA in situ); (Segmentation:20-25 somites, RNA in situ); 1 more
- afap1l1b (actin filament associated protein 1 like 1b): (Segmentation:20-25 somites, RNA in situ); (Segmentation:26+ somites, RNA in situ); 5 more
- tpm4b (tropomyosin 4b): (Pharyngula:Prim-5, RNA in situ); (Segmentation:26+ somites, RNA in situ); 3 more
- map1lc3b (microtubule-associated protein 1 light chain 3 beta): (Segmentation:20-25 somites, RNA in situ); (Pharyngula:Prim-5, RNA in situ); 1 more
- twist2 (twist2): (Segmentation:26+ somites, RNA in situ); (Segmentation:20-25 somites, RNA in situ); 1 more
- gdf6a (growth differentiation factor 6a): (Pharyngula:Prim-5, RNA in situ); (Segmentation:20-25 somites, RNA in situ); 5 more
- wu:fj67h05 (wu:fj67h05): (Pharyngula:Prim-5, RNA in situ) PMID:16999953
- mmp17b (matrix metallopeptidase 17b): (Segmentation:20-25 somites, RNA in situ); (Pharyngula:Prim-5, RNA in situ); 1 more
- mef2cb (myocyte enhancer factor 2cb): (Pharyngula:Prim-5, RNA in situ) PMID:22750409
- plvapb (plasmalemma vesicle associated protein b): (Hatching:Long-pec, RNA in situ) PMID:18193022
- lrrc15 (leucine rich repeat containing 15): (Pharyngula:Prim-25, RNA in situ); (Segmentation:26+ somites, RNA in situ); 3 more
- ephb4a (eph receptor B4a): (Pharyngula:Prim-25, RNA in situ); (Pharyngula:Prim-15, RNA in situ)
- cxcr4a (C-X-C motif chemokine receptor 4a): (Segmentation:26+ somites, RNA in situ); (Pharyngula:High-pec, RNA in situ); 5 more
- ptprk (protein tyrosine phosphatase receptor type K): (Segmentation:26+ somites, RNA in situ); (Pharyngula:Prim-5, RNA in situ); 1 more
- inka1b (inka box actin regulator 1b): (Segmentation:20-25 somites, RNA in situ); (Pharyngula:Prim-5, RNA in situ); 1 more
- arhgef2a (Rho/Rac guanine nucleotide exchange factor 2a): (Segmentation:26+ somites, RNA in situ); (Pharyngula:Prim-5, RNA in situ); 3 more
- etsrp (ETS1-related protein): (Pharyngula:Prim-5, RNA in situ)
- pfn1 (profilin 1): (Hatching:Long-pec, RNA in situ); (Pharyngula:High-pec, RNA in situ)
- arl4ab (ARF like GTPase 4Ab): (Pharyngula:Prim-5, RNA in situ); (Pharyngula:Prim-25, RNA in situ); 3 more
- il13ra2 (interleukin 13 receptor subunit alpha 2): (Segmentation:20-25 somites, RNA in situ); (Pharyngula:Prim-5, RNA in situ); 1 more
- flt1 (fms related receptor tyrosine kinase 1): (Pharyngula:Prim-5, RNA in situ) PMID:23818617
- tln1 (talin 1): (Segmentation:20-25 somites, RNA in situ); (Pharyngula:Prim-5, RNA in situ); 1 more
- pepd (peptidase D): (Pharyngula:Prim-5, RNA in situ); (Segmentation:20-25 somites, RNA in situ); 1 more
- cpn1 (carboxypeptidase N subunit 1): (Pharyngula:Prim-15, RNA in situ); (Hatching:Long-pec, RNA in situ); 5 more
- csrp1a (cysteine and glycine rich protein 1a): (Segmentation:20-25 somites, RNA in situ); (Segmentation:26+ somites, RNA in situ); 1 more
- dll4 (delta like canonical Notch ligand 4): (Pharyngula:Prim-5, RNA in situ) PMID:27499523; (Pharyngula:Prim-15, RNA in situ) PMID:21429985; 6 more
- gb:bg305838: (Pharyngula:Prim-5, RNA in situ) PMID:16999953
- snx11 (sorting nexin 11): (Segmentation:26+ somites, RNA in situ); (Pharyngula:Prim-5, RNA in situ); 1 more
- sult2st1 (sulfotransferase family 2, cytosolic sulfotransferase 1): (Segmentation:26+ somites, RNA in situ); (Pharyngula:Prim-15, RNA in situ); 3 more
- fzd7b (frizzled class receptor 7b): (Segmentation:26+ somites, RNA in situ); (Pharyngula:Prim-5, RNA in situ); 1 more
- copb2 (coat protein complex I subunit beta 2): (Segmentation:26+ somites, RNA in situ); (Pharyngula:Prim-5, RNA in situ); 1 more
- tagln2 (transgelin 2): (Segmentation:20-25 somites, RNA in situ); (Pharyngula:Prim-15, RNA in situ); 5 more
- mgme1 (mitochondrial genome maintenance exonuclease 1): (Segmentation:20-25 somites, RNA in situ); (Pharyngula:Prim-5, RNA in situ); 1 more
- tlr4bb (toll-like receptor 4b, duplicate b): (Pharyngula:Prim-25, RNA in situ); (Pharyngula:Prim-5, RNA in situ); 3 more
- fam43a (family with sequence similarity 43 member A): (Segmentation:20-25 somites, RNA in situ); (Pharyngula:Prim-5, RNA in situ); 1 more
- tgfbr2b (transforming growth factor beta receptor 2b): (Pharyngula:Prim-15, RNA in situ); (Pharyngula:Prim-5, RNA in situ); 3 more
- gja1b (gap junction protein alpha 1b): (Segmentation:20-25 somites, RNA in situ); (Pharyngula:Prim-5, RNA in situ); 1 more
- lima1a (LIM domain and actin binding 1a): (Segmentation:26+ somites, RNA in situ); (Pharyngula:Prim-5, RNA in situ); 1 more
- arnt2 (aryl hydrocarbon receptor nuclear translocator 2): (Larval:Day 4, RNA in situ) PMID:12151636
- zbtb2b (zinc finger and BTB domain containing 2b): (Pharyngula:Prim-5, RNA in situ); (Segmentation:20-25 somites, RNA in situ); 1 more
- notch1b (notch receptor 1b): (Segmentation:26+ somites, RNA in situ) PMID:28619820; (Pharyngula:Prim-5, RNA in situ) PMID:28619820; 2 more
- lmo4la (LIM domain only 4-like a): (Segmentation:20-25 somites, RNA in situ); (Segmentation:26+ somites, RNA in situ); 1 more
- acvrl1 (activin A receptor like type 1): (Pharyngula:Prim-15, RNA in situ) PMID:38727966; (Pharyngula:Prim-5, RNA in situ) PMID:38727966
- cldn5b (claudin 5b): (Pharyngula:Prim-5, RNA in situ) PMID:30953479; (Juvenile:Days 30-44, RNA in situ) PMID:41488008
- sgk1 (serum/glucocorticoid regulated kinase 1): (Pharyngula:Prim-5, RNA in situ); (Pharyngula:Prim-15, RNA in situ); 5 more
- septin2 (septin 2): (Segmentation:26+ somites, RNA in situ); (Pharyngula:Prim-5, RNA in situ); 1 more
- flt4 (fms related receptor tyrosine kinase 4): (Pharyngula:Prim-5, RNA in situ) PMID:19906867; (Pharyngula:Prim-5, RNA in situ) PMID:25044883
- fgfrl1b (fibroblast growth factor receptor like 1b): (Segmentation:26+ somites, RNA in situ); (Segmentation:20-25 somites, RNA in situ); 1 more
- adgrl4 (adhesion G protein-coupled receptor L4): (Segmentation:26+ somites, RNA in situ); (Segmentation:20-25 somites, RNA in situ); 1 more
- si:dkey-27i16.2 (si:dkey-27i16.2): (Segmentation:26+ somites, RNA in situ); (Pharyngula:Prim-25, RNA in situ); 3 more
- si:dkey-204f11.66p (si:dkey-204f11.66, pseudogene): (Pharyngula:Prim-25, RNA in situ); (Pharyngula:Prim-5, RNA in situ); 3 more
- pald1a (phosphatase domain containing paladin 1a): (Pharyngula:Prim-5, RNA in situ); (Segmentation:20-25 somites, RNA in situ); 5 more
- zfp36l1a (ZFP36 like 1 zinc finger CCCH-type a): (Segmentation:26+ somites, RNA in situ); (Pharyngula:Prim-5, RNA in situ); 1 more
- parp16 (poly (ADP-ribose) polymerase family, member 16): (Segmentation:20-25 somites, RNA in situ); (Pharyngula:Prim-25, RNA in situ); 3 more
- ezh2 (enhancer of zeste 2 polycomb repressive complex 2 subunit): (Pharyngula:Prim-15, RT-PCR) PMID:34143974
- mapk1 (mitogen-activated protein kinase 1): (Segmentation:20-25 somites, RNA in situ); (Pharyngula:Prim-5, RNA in situ); 1 more
- igfbp1a (insulin like growth factor binding protein 1a): (Pharyngula:Prim-25, RNA in situ); (Pharyngula:Prim-15, RNA in situ); 5 more
- dusp5 (dual specificity phosphatase 5): (Pharyngula:Prim-5, RNA in situ); (Segmentation:20-25 somites, RNA in situ); 2 more
- jam2a (junctional adhesion molecule 2a): (Pharyngula:Prim-25, RNA in situ); (Pharyngula:Prim-15, RNA in situ)
- glud1a (glutamate dehydrogenase 1a): (Hatching:Long-pec, RNA in situ); (Pharyngula:High-pec, RNA in situ)
- dab2 (DAB adaptor protein 2): (Pharyngula:Prim-5, RNA in situ) PMID:22898784
- sdc2 (syndecan 2): (Segmentation:20-25 somites, RNA in situ); (Segmentation:26+ somites, RNA in situ); 3 more
- foxc1a (forkhead box C1a): (Segmentation:26+ somites, RNA in situ); (Pharyngula:Prim-5, RNA in situ); 1 more
- fli1 (Fli-1 proto-oncogene, ETS transcription factor): (Hatching:Long-pec, RNA in situ); (Pharyngula:Prim-15, RNA in situ); 6 more
- hacd3 (3-hydroxyacyl-CoA dehydratase 3): (Pharyngula:Prim-5, RNA in situ); (Segmentation:20-25 somites, RNA in situ); 1 more
- gfi1aa (growth factor independent 1A transcription repressor a): (Segmentation:20-25 somites, RNA in situ); (Pharyngula:Prim-15, RNA in situ); 3 more
- pfn2b (profilin 2b): (Segmentation:20-25 somites, RNA in situ); (Pharyngula:Prim-5, RNA in situ); 1 more
- rpa3 (replication protein A3): (Pharyngula:Prim-5, RNA in situ); (Segmentation:26+ somites, RNA in situ); 1 more
- sh3gl1b (SH3-domain GRB2-like 1b): (Segmentation:26+ somites, RNA in situ); (Segmentation:20-25 somites, RNA in situ); 1 more
- crip2 (cysteine rich protein 2): (Segmentation:20-25 somites, RNA in situ); (Pharyngula:Prim-15, RNA in situ); 5 more
- ptprma (protein tyrosine phosphatase receptor type Ma): (Pharyngula:Prim-5, RNA in situ); (Segmentation:26+ somites, RNA in situ); 3 more
- aldh16a1 (aldehyde dehydrogenase 16 family, member A1): (Pharyngula:Prim-5, RNA in situ); (Segmentation:20-25 somites, RNA in situ); 1 more
- sb:cb166 (sb:cb166): (Segmentation:26+ somites, RNA in situ); (Segmentation:20-25 somites, RNA in situ); 1 more
- lgmn (legumain): (Segmentation:20-25 somites, RNA in situ); (Segmentation:26+ somites, RNA in situ); 5 more
- elovl1a (ELOVL fatty acid elongase 1a): (Pharyngula:Prim-5, RNA in situ); (Segmentation:26+ somites, RNA in situ); 1 more
- notch3 (notch receptor 3): (Pharyngula:Prim-15, RNA in situ) PMID:25001479; (Pharyngula:Prim-15, RNA in situ) PMID:28877957; 5 more
- ets1 (ETS proto-oncogene 1, transcription factor): (Pharyngula:Prim-5, RNA in situ); (Segmentation:26+ somites, RNA in situ); 1 more
- cd34 (CD34 molecule): (Segmentation:20-25 somites, RNA in situ); (Pharyngula:Prim-5, RNA in situ); 1 more
- tpte (transmembrane phosphatase with tensin homology): (Pharyngula:Prim-5, RNA in situ); (Segmentation:20-25 somites, RNA in situ); 1 more
- cnn3a (calponin 3, acidic a): (Pharyngula:Prim-5, RNA in situ); (Segmentation:20-25 somites, RNA in situ); 1 more
- efnb2a (ephrin B2a): (Pharyngula:Prim-5, RNA in situ) PMID:23818617; (Pharyngula:Prim-5, RNA in situ) PMID:27499523; 23 more
- calcrla (calcitonin receptor like receptor a): (Pharyngula:Prim-25, RNA in situ); (Hatching:Long-pec, RNA in situ); 5 more
- glula (glutamate-ammonia ligase (glutamine synthase) a): (Segmentation:26+ somites, RNA in situ); (Segmentation:20-25 somites, RNA in situ); 1 more
- akap12b (A-kinase anchoring protein 12b): (Pharyngula:Prim-5, RNA in situ); (Segmentation:20-25 somites, RNA in situ); 1 more
- castor2 (cytosolic arginine sensor for mTORC1 subunit 2): (Pharyngula:Prim-5, RNA in situ); (Segmentation:20-25 somites, RNA in situ); 1 more
- im:6911889 (im:6911889): (Pharyngula:Prim-5, RNA in situ); (Segmentation:26+ somites, RNA in situ); 1 more
- myl9a (myosin, light chain 9a, regulatory): (Hatching:Long-pec, RNA in situ); (Pharyngula:Prim-15, RNA in situ); 5 more
- amotl2a (angiomotin like 2a): (Segmentation:26+ somites, RNA in situ); (Pharyngula:Prim-5, RNA in situ); 1 more
- snx8a (sorting nexin 8a): (Pharyngula:High-pec, RNA in situ); (Hatching:Long-pec, RNA in situ); 5 more
- ackr5 (atypical chemokine receptor 5): (Pharyngula:Prim-25, RNA in situ); (Pharyngula:High-pec, RNA in situ); 5 more
- heg1 (heart development protein with EGF like domains 1): (Pharyngula:Prim-15, RNA in situ); (Segmentation:20-25 somites, RNA in situ); 5 more
- dnmt3bb.1 (DNA methyltransferase 3 beta, tandem duplicate b.1): (Segmentation:20-25 somites, RNA in situ); (Pharyngula:Prim-15, RNA in situ); 5 more
- fhl1b (four and a half LIM domains 1b): (Pharyngula:Prim-25, RNA in situ); (Pharyngula:Prim-15, RNA in situ)
- zgc:64051 (zgc:64051): (Segmentation:26+ somites, RNA in situ); (Pharyngula:Prim-15, RNA in situ); 3 more
- sb:cb234 (sb:cb234): (Pharyngula:Prim-5, RNA in situ); (Segmentation:26+ somites, RNA in situ); 3 more
- micall2a (mical-like 2a): (Pharyngula:High-pec, RNA in situ); (Segmentation:20-25 somites, RNA in situ); 5 more
- dusp1 (dual specificity phosphatase 1): (Segmentation:20-25 somites, RNA in situ); (Pharyngula:Prim-5, RNA in situ); 3 more
- mtmr8 (myotubularin related protein 8): (Pharyngula:Prim-25, RNA in situ); (Pharyngula:Prim-15, RNA in situ); 3 more
- sult6b1 (sulfotransferase family, cytosolic, 6b, member 1): (Pharyngula:Prim-5, RNA in situ); (Segmentation:20-25 somites, RNA in situ); 1 more
- gapdhs (glyceraldehyde-3-phosphate dehydrogenase, spermatogenic): (Pharyngula:Prim-15, RNA in situ); (Pharyngula:Prim-25, RNA in situ)
- hey2 (hes related family bHLH transcription factor with YRPW motif 2): (Pharyngula:Prim-5, RNA in situ) PMID:27499523; (Pharyngula:Prim-5, RNA in situ) PMID:23818617; 3 more
- krt8 (keratin 8): (Pharyngula:Prim-25, RNA in situ); (Pharyngula:Prim-15, RNA in situ)
- sb:cb176 (sb:cb176): (Segmentation:26+ somites, RNA in situ); (Segmentation:20-25 somites, RNA in situ); 3 more
- aqp7 (aquaporin 7): (Segmentation:20-25 somites, RNA in situ); (Pharyngula:Prim-5, RNA in situ); 1 more
- ptpn2b (protein tyrosine phosphatase non-receptor type 2b): (Pharyngula:Prim-5, RNA in situ); (Pharyngula:Prim-15, RNA in situ); 3 more
- smox (spermine oxidase): (Segmentation:20-25 somites, RNA in situ); (Hatching:Long-pec, RNA in situ); 5 more
- eppk1 (epiplakin 1): (Pharyngula:High-pec, RNA in situ); (Hatching:Long-pec, RNA in situ); 3 more
- cyp1a (cytochrome P450, family 1, subfamily A): (Larval:Day 5, immunohistochemistry) PMID:12151636
- snx1a (sorting nexin 1a): (Segmentation:20-25 somites, RNA in situ); (Segmentation:26+ somites, RNA in situ); 1 more
- amdhd2 (amidohydrolase domain containing 2): (Segmentation:26+ somites, RNA in situ); (Segmentation:20-25 somites, RNA in situ); 3 more
- cpne1 (copine I): (Segmentation:26+ somites, RNA in situ); (Pharyngula:Prim-5, RNA in situ); 1 more
- rap1b (RAP1B, member of RAS oncogene family): (Pharyngula:Prim-15, RNA in situ); (Pharyngula:Prim-25, RNA in situ); 3 more
- rrbp1a (ribosome binding protein 1a): (Segmentation:26+ somites, RNA in situ); (Pharyngula:Prim-5, RNA in situ); 1 more
- septin9a (septin 9a): (Pharyngula:Prim-5, RNA in situ); (Pharyngula:High-pec, RNA in situ); 5 more
- arrb2b (arrestin, beta 2b): (Segmentation:20-25 somites, RNA in situ); (Pharyngula:Prim-5, RNA in situ); 1 more
- ildr2b (immunoglobulin like domain containing receptor 2b): (Pharyngula:Prim-5, RNA in situ); (Segmentation:26+ somites, RNA in situ); 1 more
- tbx20 (T-box transcription factor 20): (Pharyngula:Prim-15, RNA in situ) PMID:25001479
- jak1 (Janus kinase 1): (Segmentation:20-25 somites, RNA in situ); (Segmentation:26+ somites, RNA in situ); 1 more
- serp1 (stress-associated endoplasmic reticulum protein 1): (Segmentation:20-25 somites, RNA in situ); (Pharyngula:Prim-5, RNA in situ); 1 more
- rcn3 (reticulocalbin 3, EF-hand calcium binding domain): (Segmentation:26+ somites, RNA in situ); (Pharyngula:Prim-5, RNA in situ); 1 more
- fkbp10b (FKBP prolyl isomerase 10b): (Segmentation:20-25 somites, RNA in situ); (Pharyngula:Prim-5, RNA in situ); 1 more
- arrdc2 (arrestin domain containing 2): (Segmentation:26+ somites, RNA in situ); (Segmentation:20-25 somites, RNA in situ); 1 more
- abca1a (ATP binding cassette subfamily A member 1a): (Segmentation:26+ somites, RNA in situ); (Segmentation:20-25 somites, RNA in situ); 1 more
- ncs1a (neuronal calcium sensor 1a): (Pharyngula:Prim-15, RNA in situ); (Pharyngula:Prim-25, RNA in situ)
- aqp8a.1 (aquaporin 8a, tandem duplicate 1): (Pharyngula:Prim-5, RNA in situ); (Hatching:Long-pec, RNA in situ); 5 more
- entpd1 (ectonucleoside triphosphate diphosphohydrolase 1): (Segmentation:26+ somites, RNA in situ); (Segmentation:20-25 somites, RNA in situ); 1 more
- tie1 (tyrosine kinase with immunoglobulin-like and EGF-like domains 1): (Pharyngula:Prim-5, RNA in situ); (Pharyngula:Prim-15, RNA in situ); 3 more
- fzd2 (frizzled class receptor 2): (Segmentation:20-25 somites, RNA in situ); (Pharyngula:Prim-5, RNA in situ); 1 more
- im:7149055 (im:7149055): (Pharyngula:Prim-5, RNA in situ); (Segmentation:26+ somites, RNA in situ); 1 more
- f10 (coagulation factor X): (Pharyngula:Prim-5, RNA in situ); (Segmentation:20-25 somites, RNA in situ); 1 more
- clec14a (C-type lectin domain containing 14A): (Pharyngula:Prim-25, RNA in situ); (Pharyngula:Prim-15, RNA in situ); 5 more
- si:dkey-222f8.3 (si:dkey-222f8.3): (Segmentation:26+ somites, RNA in situ); (Segmentation:20-25 somites, RNA in situ); 1 more
- zgc:110239 (zgc:110239): (Pharyngula:Prim-5, RNA in situ); (Segmentation:20-25 somites, RNA in situ); 1 more
- sb:cb247 (sb:cb247): (Pharyngula:Prim-5, RNA in situ); (Segmentation:26+ somites, RNA in situ); 3 more
- selenbp1 (selenium binding protein 1): (Segmentation:20-25 somites, RNA in situ); (Pharyngula:Prim-5, RNA in situ); 1 more
- dlc (deltaC): (Pharyngula:Prim-5, RNA in situ) PMID:25416946; (Pharyngula:Prim-5, RNA in situ) PMID:27499523; 4 more
- snx5 (sorting nexin 5): (Pharyngula:Prim-5, RNA in situ); (Segmentation:20-25 somites, RNA in situ); 1 more
- ldb2a (LIM domain binding 2a): (Pharyngula:Prim-5, RNA in situ) PMID:9507128

Further genes annotated to more specific terms (269):
abcc6a, acp5a, acta2, adam8a, adarb1b, adora2b, adtrp1, agtr2, ahr2, alpl, angpt1, antxr1c, anxa3b, aplnrb, appb, aqp1a.1, arap3, arhgap29a, arhgef7b, arhgef9b, arpc1b, atoh8, birc2, birc5b, bmp4,
bmper, bmpr2a, cald1b, cbfb, ccl25b, ccl33.2, cd248b, cdca7a, cdh5, cebpa, cisha, cldn5a, cnn2, cnr2, col12a1a, col15a1b, col18a1a, col4a1, col4a2, coro1a, csf1ra, csf1rb, ctnnb1, cxcl12b, cxcl8a,
cyria, ddx18, ddx46, dnmt3ba, dre-mir-107, dre-mir-221, dre-mir-222, drll.2, drll.3, ece1, ecscr, edn1, elna, elnb, emilin1a, emilin2b, eng, enpp2, epas1b, ephb2a, epob, erf, erg, esama, esamb,
esm1, f11r.1, f2r, fam76b, fgd5a, fgfr1a, fgfr2, fgfr3, fli1rs, flt3, fmnl2a, fmnl3, fosab, foxc1b, foxp1a, ftr82, g6pc3, gata1a, gata2a, gata2b, gdf7, gfi1ab, gfi1b, gipc1, gja5a,
glrx5, gna13b, gpr183a, grk5, gtpbp1l, hapln3, hbbe1.1, hdac3, her12, hhex, hif1ab, hlx1, hmga2, hoxd4a, hspa12b, hspg2, idh1, ifng1r, ifngr1l, igfbp7, ikzf1, iqgap1, iqgap2, irf1b, irf7,
itga2b, itgb1a, jag1b, jam3b, jun, kank3, kdr, kdrl, klf2a, krt18a.1, lama4, lcp1, limk1a, limk2, lmo2, lnx2b, lpar1, lrp1aa, lyz, mb, mcamb, mcm10, mecom, meis1b, mir126a,
mir142a, mmp2, mob4, mpl, mpx, myb, mybl2a, myl2a, myo6a, myod1, naa35, ncor2, nf1a, nf1b, nkx2-5, notch1a, notchl, nr2f1a, nr2f1b, nrarpa, nrp1a, nrp1b, ntn4, nus1, p2ry12,
pak2a, pak2b, pank2, pax1b, pax9, pdcd2, pdgfba, pdgfrb, pdlim2, pdlim3a, pdlim5a, phlda3, pik3cd, plekhg5a, plk2b, plxnd1, pnrc2, prox3, ptch2, ptena, ptger3, ptgs1, ptgs2a, ptprb, ptprc,
rag1, rasgrp3, rasgrp4, rasip1, rbm24a, ren, rhocb, rhogb, rprma, rprmb, rprml, runx1, rxrab, s1pr1, selp, sema3e, sh3gl3b, she, si:dkeyp-97a10.2, siah2l, slc2a1a, smad1, snrkb, sox18, sox7,
sparc, spi1b, spi2, srebf1, srebf2, ssrp1a, ssrp1b, st3gal4, stab2, stat1b, stat4, sulf1, supt16h, tab2, tagln, tal1, tcf21, tek, tet2, tet3, tgfb1a, tgfb1b, tgfb3, tgfbr3, thsd1,
tm4sf1, tmem14ca, tmem230a, tpm4a, traf4a, trim33, trpc6a, tspan18a, tspo, twist1a, unc5b, vap, vash1, vasna, vegfc, vwf, wu:fc25e04, wu:fd56d05, yrk
